lipid oxidation (GO:0034440)
Mus musculus, miEAA, GO Annotations indirect mature

microRNAs (12):
- mmu-miR-3071-5p
- mmu-miR-3473c
- mmu-miR-3081-3p
- mmu-miR-129-1-3p
- mmu-miR-3470b
- mmu-miR-668-3p
- mmu-miR-181b-1-3p
- mmu-miR-3064-5p
- mmu-miR-3059-5p
- mmu-miR-3085-3p
- mmu-miR-1896
- mmu-miR-129-2-3p
